alpha9
Homo sapiens, Harmonizome dataset GeneRIF Biological Term Annotations

Set type: biological term
Association: gene-biological term associations from literature-supported statements describing functions of genes
Measurement: association by literature curation

Genes (14):
- BCL2 (BCL2 apoptosis regulator)
- BCL2A1 (BCL2 related protein A1)
- CASP3 (caspase 3)
- CHRNA9 (cholinergic receptor nicotinic alpha 9 subunit)
- CHRNB1 (cholinergic receptor nicotinic beta 1 subunit)
- GSTA1 (glutathione S-transferase alpha 1)
- ITGA4 (integrin subunit alpha 4)
- ITGA9 (integrin subunit alpha 9)
- ITGB1 (integrin subunit beta 1)
- SAT1 (spermidine/spermine N1-acetyltransferase 1)
- SPP1 (secreted phosphoprotein 1)
- TNC (tenascin C)
- VPS4A (vacuolar protein sorting 4 homolog A)
- VTA1 (vesicle trafficking 1)
